Organism: Homo sapiens
Source: Harmonizome dataset NURSA Protein Complexes
Set type: protein complex
Association: protein-protein complex associations by identification of protein in complex recovered using IP-MS
Measurement: protein complex by immuno-precipitation followed by mass spectrometry

Genes (41):
- MAP3K7 (mitogen-activated protein kinase kinase kinase 7)
- RFC2 (replication factor C subunit 2)
- DDX19A (DEAD-box helicase 19A)
- ANKRD11 (ankyrin repeat domain 11)
- RPS3 (ribosomal protein S3)
- XPO4 (exportin 4)
- PCBP1 (poly(rC) binding protein 1)
- LMNA (lamin A/C)
- PSPC1 (paraspeckle component 1)
- RGS12 (regulator of G protein signaling 12)
- ACTG1 (actin gamma 1)
- TUBB4B (tubulin beta 4B class IVb)
- NOLC1 (nucleolar and coiled-body phosphoprotein 1)
- DSG1 (desmoglein 1)
- NUCLEOLIN (nucleolin multifunctional protein)
- DCD (dermcidin)
- PTBP1 (polypyrimidine tract binding protein 1)
- ENO1 (enolase 1)
- TARDBP (TAR DNA binding protein)
- HSPA2 (heat shock protein family A (Hsp70) member 2)
- GNGT1 (G protein subunit gamma transducin 1)
- DNAJA1 (DnaJ heat shock protein family (Hsp40) member A1)
- NDRG1 (N-myc downstream regulated 1)
- PCMT1 (protein-L-isoaspartate (D-aspartate) O-methyltransferase)
- SEPTIN2 (septin 2)
- CCDC157 (coiled-coil domain containing 157)
- LOC391722
- TRIM39 (tripartite motif containing 39)
- HSPA5 (heat shock protein family A (Hsp70) member 5)
- TUBB (tubulin beta class I)
- HSPA6 (heat shock protein family A (Hsp70) member 6)
- SHTN1 (shootin 1)
- PCNA (proliferating cell nuclear antigen)
- PCBP2 (poly(rC) binding protein 2)
- MAP4K4 (mitogen-activated protein kinase kinase kinase kinase 4)
- TOP2A (DNA topoisomerase II alpha)
- POLDIP3 (DNA polymerase delta interacting protein 3)
- HSPA8 (heat shock protein family A (Hsp70) member 8)
- TUBB2A (tubulin beta 2A class IIa)
- SMARCB1 (SWI/SNF related BAF chromatin remodeling complex subunit B1)
- TRIM28 (tripartite motif containing 28)

Gene set: BL554 (TRIM28)
